microRNA set: thymus specific
Species: Homo sapiens
Database: miEAA, isomiRdb Tissue specific mature

microRNAs (3):
- hsa-miR-146b-3p
- hsa-miR-9-5p
- hsa-miR-101-3p
